CPSF4
Homo sapiens, miEAA, miRTarBase mature

microRNAs (3):
hsa-miR-124-3p, hsa-miR-30a-5p, hsa-miR-615-3p
